Organism: Homo sapiens
Source: ChEA3 tissue library, colon
Content: genes co-expressed with the factor in samples of this tissue

Co-expressed genes (300):
CNTNAP3B, FBXL2, CNTNAP3, TBC1D19, CC2D2A, ZBTB20, B3GALT2, MAGI1, RANBP17, TMPRSS11D, PTBP2, RBM17P2, LAYN, OMG, TTLL7, SCAND3P1, CPLANE1, WWC2, HYCC1, EHBP1, ZNF461, DST, ZFHX4, DNAH14, RP11-424I3.1,
NECTIN3, TFPI, KCTD4, ODAD2, IL1RAPL1, TMPRSS7, RPL17P17, RPL23P4, OR4F3, BLID, RP11-93M12.1, OR51M1, OR51B6, OR51Q1, GLIPR1L1, OR51K1P, PCDH7, OR52D1, TAS2R18P, OR51I1, HMGA2, OR51I2, ANKRD36, PHF20L1, OR51A10P,
TAS2R30, GULP1, PDGFC, OR7A19P, RP11-320P11.1, MARK3P1, INSYN2A, OR13K1P, KATNAL1, CNTLN, OR51J1, CYP19A1, RP11-25J3.2, PTPN14, AC003989.4, AC013410.1, AP004290.1, BTF3L4P4, KRT8P4, PCNX4, AC009310.1, AC005477.1, AC104389.31, MAP4K5, OR13H1,
SYT15, SLFN12, STXBP5L, TANC2, STXBP4, RP11-268G12.2, C1GALT1P1, USP46, RP11-451F14.1, TTN, DNAAF9, TACR3, AC159540.14, TAS2R64P, POPDC1, OR51B3P, HSPD1P11, RP11-343C2.10, RPL7AP23, N4BP2L2, PLCB1, KCNMB2, ABCC2, TAS2R14, SLC9B2,
TAS2R50, CCDC171, VPS13B, CEP170, RBM12B, GPR135, UCHL5, ZNF652P1, SMCO3, ASB14, BICD1, TUT4, RGS17, ZNF519, SREK1, HDIP1, ESYT3, NAV3, AC069063.2, COL10A1, VTI1A, TAS2R4, TAS2R46, ANKRD36B, PTCD2,
AIMP1P2, PCDHGA4, OR51B2, DDX3P3, OR51B5, SHPRH, MTND4P32, CCDC50, TUBB8P1, AR, RTTN, DDX18P1, CNTNAP3P2, ZNF227, RNF217, VWDE, TAS2R20, RP11-673D15.8, RP11-1264N5.1, MITF, ANKRD36C, DZIP1, WDFY3, CCDC66, LIX1L,
CCNYL2, ARHGAP29, SRMP2, SUPT20H, TMOD2, AP004289.2, PFN1P2, CLDN24, NUDT19P4, MTND2P2, OR2D3, CABYR, CAV2, RECK, CTD-2026D20.3, SACS, ANKS1B, PHLDB2, HTR7, TAS2R31, TATDN1P1, L3MBTL3, THADA, HACD1, GUSBP3,
ILF2P1, MBNL2, PTPRM, CDC73, AC002075.3, DRC11, MRE11, MTND5P26, MMP21, ELAPOR2, PKD2, TAS2R3, COL6A6, ICE2, ZGRF1, BCAS3, NFAT5, STARD8, ERVFRD-3, ANKRD29, GALNT18, TBC1D32, RP11-420K10.1, RPGRIP1L, UGGT2,
FARP1, ATXN2, DDX50P1, RP11-453E17.4, POLK, ZDBF2, CAPS2, AHI1, RP11-382A20.3, SLC35G2, RPE65, ZBED11, IFT81, SRGAP2, ZBTB37, GAPDHP55, HNRNPRP1, ERC1, NALCN, ZNF532, MMS22L, HMGB1P24, WWTR1, LRRTM2, GPR22,
MAP7D3, PIK3C3, RP11-124L9.2, KATNAL2, SLC36A4, TAS2R19, CH17-296N19.1, RP11-548H18.2, EMSY, POLHP1, MKX, RBMS2, RIMS1, TMPRSS11GP, MTAP, FLRT2, TERF1, PRKD1, ARMC9, AC009022.1, DLEU7, TRDMT1, NAV1, EML1, RP11-5N19.3,
PCDHGA9, ZNF221, RBM41, RP11-777B9.1, GARNL3, CFAP70, AL354822.1, PARD6G, ARHGAP10, AC005042.2, ANKRD26, TLCD5, USP34, RP11-722G7.1, FGFR1, MTMR9, RP6-127F18.2, ZNF101P2, DYNC1I1, CAPRIN2, LIMCH1, SLC16A2, GRIN2B, C18orf54, MED12L,
GALNT13, RAI14, DKK3, RP5-916O11.3, ANKRD50, MCPH1, SLC25A14P1, TCF7L1, DLC1, AP004289.1, LRP2BP, CFL2, ZNF738, ATP8A2P2, TAS2R43, CLASP1, WDR19, PCDHGA11, SCHIP1, ADGRV1, PARVA, GPR63, TET1, NOX4, ARID1B

Transcription factor: ZFPM2 (zinc finger protein, FOG family member 2)
